# infracarinalis

Organism: Danio rerio
Source: Alliance of Genome Resources curated wild-type expression
Aspect: zebrafish anatomy

Genes expressed here (1):
- smyhc2 (slow myosin heavy chain 2): (Larval:Protruding-mouth, RNA in situ) PMID:18480160; (Larval:Day 4, RNA in situ) PMID:18480160; 1 more

Identifier: ZFA:0000216
Parent terms: is a muscle; part of trunk musculature
